Brain Hypoxia
Homo sapiens, Rat Genome Database disease ontology annotations

A reduction in brain oxygen supply due to ANOXEMIA (a reduced amount of oxygen being carried in the blood by HEMOGLOBIN), or to a restriction of the blood supply to the brain, or both. Severe hypoxia is referred to as anoxia, and is a relatively common cause of injury to the central nervous system. Prolonged brain anoxia may lead to BRAIN DEATH or a PERSISTENT VEGETATIVE STATE. Histologically, this condition is characterized by neuronal loss which is most prominent in the HIPPOCAMPUS; GLOBUS PALLIDUS; CEREBELLUM; and inferior olives.

Identifier: DOID:9004756
Synonyms: Anoxic Brain Damage; Anoxic Encephalopathies; Anoxic Encephalopathy; Brain Anoxia; Cerebral Anoxia; Cerebral Hypoxia
Parent terms: is a brain disease
Child terms with annotated genes: Chronic Intermittent Hypoxia (32); Brain Hypoxia-Ischemia (106)
Evidence codes: EXP inferred from experiment; IDA direct assay; ISO sequence orthology

Genes annotated directly (12):
- ADAM15 (ADAM metallopeptidase domain 15): ISO PMID:22230263
- ADAM17 (ADAM metallopeptidase domain 17): ISO PMID:22230263
- EP300 (EP300 lysine acetyltransferase): ISO PMID:19103185
- EPO (erythropoietin): treatment, IDA PMID:21116766; IDA PMID:24344874
- EPOR (erythropoietin receptor): ISO PMID:21116766 | treatment, ISO PMID:24344874
- GJB6 (gap junction protein beta 6): ISO PMID:20034754
- GJD2 (gap junction protein delta 2): ISO PMID:20034754
- IREB2 (iron responsive element binding protein 2): ISO PMID:22159112
- ITPR1 (inositol 1,4,5-trisphosphate receptor type 1): EXP from CTD PMID:17285299; ISO PMID:17285299
- ITPR2 (inositol 1,4,5-trisphosphate receptor type 2): EXP from CTD PMID:17285299; ISO PMID:17285299
- NOS3 (nitric oxide synthase 3): ISO PMID:14980808
- PAM (peptidylglycine alpha-amidating monooxygenase): ISO PMID:18818385

Further genes annotated to more specific terms (126):
CXCR3 INS CAST MBP BECN1 CDK5R1 DAXX IGF2 TLR4 PNPO ERO1A PTPRZ1 SPI1 PLAU CASP12 DNMT3A IGFBP3 RELA FADD ARNT HIF3A GSN BCAN NRF1 CASP3
CCL2 PDGFB AIF1 IL1B MIR17 GHR VCAM1 BCL2L1 CCR2 ADA TF BAX IRAK1 HIF1A AIFM1 ACVR2B LPL EPAS1 ICAM1 PCK1 CYP1A1 BCL2 AGT CASP1 TLR2
MPO CASP8 MBD2 S100B MMP3 REN HSPA1B ACE SLC9A1 INHBA HSPA1A FOXO3 GRIN2B FAS FST HSP90AA1 GRIN1 MAP2 MIR374A HMOX1 MIR210 KDR CASP9 MAPT AGTR1
FN1 HDAC3 EIF2S1 IGF1 IL6 HK2 ROBO1 NOS2 NAGLU ADORA1 ZEB2 ADNP HCN1 TFAM PLAT AHR MAP1LC3A MIR140 PPP1R1B EGR1 CRP RNF146 SERPINE1 CCR5 BMAL1
CS TRPC6 GRIN2A ADK IRAK4 HK1 CSF1R SRGAP1 TNF VEGFA PTPN5 HSPA5 BNIP3 CLOCK MAP3K5 AGTR2 MAP3K7 CAT FOS EPHA4 SLIT2 PRKDC VIM NTRK1 BMP4
CNP
